Organism: Candida dubliniensis CD36
Source: Gene Ontology annotations
Aspect: biological process
Evidence codes: IEA electronic annotation

Genes annotated directly (1):
- PMA1 (H(+)-exporting P2-type ATPase): acts upstream of or within, IEA

GO term: regulation of intracellular pH
Any process that modulates the internal pH of a cell, corresponding to a change in hydrogen ion concentration.
Identifier: GO:0051453
Synonyms: cell pH regulation; cellular hydrogen ion homeostasis; cellular pH regulation; pH regulation in cell; proton homeostasis; regulation of cell pH
Parent terms: is a regulation of pH; is a intracellular monoatomic cation homeostasis; is a regulation of biological quality
